regulation of ERK1 and ERK2 cascade
Danio rerio, Gene Ontology annotations

Any process that modulates the frequency, rate or extent of signal transduction mediated by the ERK1 and ERK2 cascade.

Identifier: GO:0070372
Synonyms: regulation of ERK1 and ERK2 signaling pathway; regulation of ERK1 and ERK2 signalling pathway; regulation of ERK1/2 cascade
Parent terms: is a regulation of MAPK cascade
Regulates: regulates ERK1 and ERK2 cascade
Child terms with annotated genes: negative regulation of ERK1 and ERK2 cascade (8); positive regulation of ERK1 and ERK2 cascade (19)
Aspect: biological process
Evidence codes: IBA biological aspect of ancestor; ISS sequence or structural similarity

Genes annotated directly (2):
- sack1d (scaffolding CK1 anchoring protein D): involved in, ISS; IBA
- zdhhc17 (zDHHC palmitoyltransferase 17): involved in, ISS

Further genes annotated to more specific terms (27):
- alkal1 (ALK and LTK ligand 1)
- alkal2b (ALK and LTK ligand 2b)
- apela (apelin receptor early endogenous ligand)
- arrb2a (arrestin, beta 2a)
- c5ar1 (complement C5a receptor 1)
- cd44a (CD44 molecule (IN blood group) a)
- cd44b (CD44 molecule (IN blood group) b)
- cds1 (CDP-diacylglycerol synthase 1)
- dstyk (dual serine/threonine and tyrosine protein kinase)
- dusp7 (dual specificity phosphatase 7)
- f2rl1.2 (F2R like trypsin receptor 1, tandem duplicate 2)
- fgfr4 (fibroblast growth factor receptor 4)
- garem1 (GRB2 associated regulator of MAPK1 subtype 1)
- gper1 (G protein-coupled estrogen receptor 1)
- gpr183a (G protein-coupled receptor 183a)
- nf1b (neurofibromin 1b)
- pde8a (phosphodiesterase 8A)
- pde8b (phosphodiesterase 8B)
- pdgfaa (platelet-derived growth factor alpha polypeptide a)
- pdgfbb (platelet derived growth factor subunit Bb)
- pdgfc (platelet derived growth factor c)
- ptpn1 (protein tyrosine phosphatase non-receptor type 1)
- ptpn2a (protein tyrosine phosphatase non-receptor type 2a)
- spred2a (sprouty related EVH1 domain containing 2a)
- spred2b (sprouty related EVH1 domain containing 2b)
- spred3 (sprouty related EVH1 domain containing 3)
- spry4 (sprouty homolog 4 (Drosophila))
